# kynurenine 3-monooxygenase activity

Organism: Drosophila melanogaster
Source: Gene Ontology annotations
Aspect: molecular function
Evidence codes: IBA biological aspect of ancestor; IEA electronic annotation; IMP mutant phenotype; ISS sequence or structural similarity

Catalysis of the reaction: L-kynurenine + H+ + NADPH + O2 = 3-hydroxy-L-kynurenine + H2O + NADP+.

Genes annotated directly (1):
- cn (cinnabar): enables, IMP PMID:33170836; IEA; ISS; IBA

Identifier: GO:0004502
Synonyms: kynurenine 3-hydroxylase activity
Parent terms: is a oxidoreductase activity, acting on paired donors, with incorporation or reduction of molecular oxygen, NAD(P)H as one donor, and incorporation of one atom of oxygen
